# MP:0020039 increased bone ossification

Organism: Mus musculus
Source: Enrichr library MGI Mammalian Phenotype 2017
Set type: genes associated with a phenotype

Genes (16):
- Calcr (calcitonin receptor)
- Cebpb (CCAAT/enhancer binding protein beta)
- Enpp1 (ectonucleotide pyrophosphatase/phosphodiesterase 1)
- Fgfr3 (fibroblast growth factor receptor 3)
- Gata1 (GATA binding protein 1)
- Gfra4 (glial cell line derived neurotrophic factor family receptor alpha 4)
- Gsk3b (glycogen synthase kinase 3 beta)
- Hivep3 (human immunodeficiency virus type I enhancer binding protein 3)
- Htr1b (5-hydroxytryptamine (serotonin) receptor 1B)
- Il6st (interleukin 6 signal transducer)
- Mir188 (microRNA 188)
- Myf5 (myogenic factor 5)
- Nbr1 (NBR1, autophagy cargo receptor)
- Nfe2 (nuclear factor, erythroid derived 2)
- Per2 (period circadian clock 2)
- Sfrp4 (secreted frizzled-related protein 4)
